Gene list: PC(20:4(5Z,8Z,11Z,14Z)/20:2(11Z,14Z))
Species: Homo sapiens
Database: Harmonizome dataset HMDB Metabolites of Enzymes
Link: http://www.hmdb.ca/metabolites/HMDB08440
Set type: metabolite
Association: protein-metabolite associations by manual literature curation
Measurement: association by literature curation

Genes (77):
- ABCB4 (ATP binding cassette subfamily B member 4)
- APOA5 (apolipoprotein A5)
- ARFGAP1 (ARF GTPase activating protein 1)
- ATP10A (ATPase phospholipid transporting 10A (putative))
- ATP10B (ATPase phospholipid transporting 10B (putative))
- ATP10D (ATPase phospholipid transporting 10D (putative))
- ATP11A (ATPase phospholipid transporting 11A)
- ATP11B (ATPase phospholipid transporting 11B (putative))
- ATP11C (ATPase phospholipid transporting 11C (ATP11C blood group))
- ATP8A1 (ATPase phospholipid transporting 8A1)
- ATP8A2 (ATPase phospholipid transporting 8A2)
- ATP8B1 (ATPase phospholipid transporting 8B1)
- ATP8B2 (ATPase phospholipid transporting 8B2)
- ATP8B3 (ATPase phospholipid transporting 8B3)
- ATP8B4 (ATPase phospholipid transporting 8B4 (putative))
- ATP9A (ATPase phospholipid transporting 9A)
- BDH1 (3-hydroxybutyrate dehydrogenase 1)
- CEPT1 (choline/ethanolamine phosphotransferase 1)
- CHKA (choline kinase alpha)
- CHPT1 (choline phosphotransferase 1)
- CLC (Charcot-Leyden crystal galectin)
- LCAT (lecithin-cholesterol acyltransferase)
- LPCAT1 (lysophosphatidylcholine acyltransferase 1)
- LPCAT2 (lysophosphatidylcholine acyltransferase 2)
- LPCAT3 (lysophosphatidylcholine acyltransferase 3)
- LRAT (lecithin retinol acyltransferase)
- LYPLA1 (lysophospholipase 1)
- LYPLA2 (lysophospholipase 2)
- MOGAT2 (monoacylglycerol O-acyltransferase 2)
- PCTP (phosphatidylcholine transfer protein)
- PCYT1A (phosphate cytidylyltransferase 1A, choline)
- PCYT1B (phosphate cytidylyltransferase 1B, choline)
- PEBP1 (phosphatidylethanolamine binding protein 1)
- PEBP4 (phosphatidylethanolamine binding protein 4)
- PEMT (phosphatidylethanolamine N-methyltransferase)
- PITPNA (phosphatidylinositol transfer protein alpha)
- PITPNB (phosphatidylinositol transfer protein beta)
- PITPNM1 (phosphatidylinositol transfer protein membrane associated 1)
- PITPNM2 (phosphatidylinositol transfer protein membrane associated 2)
- PITPNM3 (PITPNM family member 3)
- PLA2G10 (phospholipase A2 group X)
- PLA2G12A (phospholipase A2 group XIIA)
- PLA2G12B (phospholipase A2 group XIIB)
- PLA2G15 (phospholipase A2 group XV)
- PLA2G1B (phospholipase A2 group IB)
- PLA2G2A (phospholipase A2 group IIA)
- PLA2G2C (phospholipase A2 group IIC)
- PLA2G2D (phospholipase A2 group IID)
- PLA2G2E (phospholipase A2 group IIE)
- PLA2G2F (phospholipase A2 group IIF)
- PLA2G3 (phospholipase A2 group III)
- PLA2G4A (phospholipase A2 group IVA)
- PLA2G4B (phospholipase A2 group IVB)
- PLA2G4C (phospholipase A2 group IVC)
- PLA2G4D (phospholipase A2 group IVD)
- PLA2G4E (phospholipase A2 group IVE)
- PLA2G4F (phospholipase A2 group IVF)
- PLA2G5 (phospholipase A2 group V)
- PLA2G6 (phospholipase A2 group VI)
- PLB1 (phospholipase B1)
- PLCD3 (phospholipase C delta 3)
- PLD1 (phospholipase D1)
- PLD2 (phospholipase D2)
- PLD3 (phospholipase D family member 3)
- PLD4 (phospholipase D family member 4)
- PLD6 (phospholipase D family member 6)
- PLSCR1 (phospholipid scramblase 1)
- PLSCR2 (phospholipid scramblase 2)
- PLSCR3 (phospholipid scramblase 3)
- PLSCR4 (phospholipid scramblase 4)
- PLSCR5 (phospholipid scramblase family member 5)
- PLTP (phospholipid transfer protein)
- PNPLA6 (patatin like domain 6, lysophospholipase)
- PTDSS1 (phosphatidylserine synthase 1)
- SCGB1A1 (secretoglobin family 1A member 1)
- SGMS1 (sphingomyelin synthase 1)
- SGMS2 (sphingomyelin synthase 2)
